microRNA set: retrograde trans-synaptic signaling by endocannabinoid (GO:0098921)
Species: Mus musculus
Database: miEAA, GO Annotations indirect mature

microRNAs (18):
- mmu-miR-466o-3p
- mmu-miR-7b-5p
- mmu-miR-669f-3p
- mmu-miR-466f-3p
- mmu-miR-467f
- mmu-miR-466m-3p
- mmu-miR-466i-3p
- mmu-miR-466q
- mmu-miR-181a-5p
- mmu-miR-301b-3p
- mmu-miR-3572-3p
- mmu-miR-329-3p
- mmu-miR-19b-3p
- mmu-miR-181d-5p
- mmu-miR-181b-5p
- mmu-miR-181c-5p
- mmu-miR-362-3p
- mmu-let-7b-5p
